# ICK (ciliogenesis associated kinase 1)

Organism: Homo sapiens
Source: KEA3, NetworKIN library
Content: substrates predicted by NetworKIN

Predicted substrates (23):
- ABCB1 (ATP binding cassette subfamily B member 1)
- AKT1 (AKT serine/threonine kinase 1)
- CCNH (cyclin H)
- CDCA5 (cell division cycle associated 5)
- CDKN1B (cyclin dependent kinase inhibitor 1B)
- CHRM2 (cholinergic receptor muscarinic 2)
- CILK1 (ciliogenesis associated kinase 1)
- CLIP1 (CAP-Gly domain containing linker protein 1)
- CLTA (clathrin light chain A)
- FBXO9 (F-box protein 9)
- GSTA4 (glutathione S-transferase alpha 4)
- IRS1 (insulin receptor substrate 1)
- LRBA (LPS responsive beige-like anchor protein)
- MTOR (mechanistic target of rapamycin kinase)
- NIPBL (NIPBL cohesin loading factor)
- PML (PML nuclear body scaffold)
- POLR2A (RNA polymerase II subunit A)
- PPARGC1A (PPARG coactivator 1 alpha)
- RPS6KB1 (ribosomal protein S6 kinase B1)
- RPTOR (regulatory associated protein of MTOR complex 1)
- SMC3 (structural maintenance of chromosomes 3)
- SMN2 (survival of motor neuron 2, centromeric)
- ULK1 (unc-51 like autophagy activating kinase 1)
